Biotin Metabolism
Mus musculus, SMPDB, Enrichment Map gene sets

Identifier: SMP0000066
Note: members projected from human orthologs

Genes (4):
- Acacb (acetyl-Coenzyme A carboxylase beta)
- Btd (biotinidase)
- Hlcs (holocarboxylase synthetase (biotin- [propriony-Coenzyme A-carboxylase (ATP-hydrolysing)] ligase))
- Spcs1 (signal peptidase complex subunit 1 homolog (S. cerevisiae))
